Organism: Homo sapiens
Source: Enrichr library Rummagene signatures
Set type: gene sets mined from supplementary tables of open-access papers
Resource: https://rummagene.com/

Labelled down (35):
- SPTSSA (serine palmitoyltransferase small subunit A)
- NKX2-1 (NK2 homeobox 1)
- PLEKHG3 (pleckstrin homology and RhoGEF domain containing G3)
- MAVS (mitochondrial antiviral signaling protein)
- PAPSS2 (3'-phosphoadenosine 5'-phosphosulfate synthase 2)
- TTC39A (tetratricopeptide repeat domain 39A)
- ST6GALNAC5 (ST6 N-acetylgalactosaminide alpha-2,6-sialyltransferase 5)
- ARHGAP28 (Rho GTPase activating protein 28)
- HAGH (hydroxyacylglutathione hydrolase)
- FUT1 (fucosyltransferase 1 (H blood group))
- SMARCA5 (SNF2 related chromatin remodeling ATPase 5)
- OPLAH (5-oxoprolinase, ATP-hydrolysing)
- CARF (calcium responsive transcription factor)
- AFDN (afadin, adherens junction formation factor)
- PPFIBP1 (PPFIB scaffold protein 1)
- SNX27 (sorting nexin 27)
- ARMC9 (armadillo repeat containing 9)
- ARHGAP44 (Rho GTPase activating protein 44)
- MMS19 (MMS19 cytosolic iron-sulfur assembly component)
- SHANK2 (SH3 and multiple ankyrin repeat domains 2)
- CAT (catalase)
- AUTS2 (activator of transcription and developmental regulator AUTS2)
- CBS (cystathionine beta-synthase)
- CLN3 (CLN3 lysosomal/endosomal transmembrane protein, battenin)
- GCNT2 (glucosaminyl (N-acetyl) transferase 2 (I blood group))
- NCOA3 (nuclear receptor coactivator 3)
- LAMP3 (lysosome associated membrane protein 3)
- ADRA1B (adrenoceptor alpha 1B)
- PCBP2 (poly(rC) binding protein 2)
- VGLL3 (vestigial like family member 3)
- TSC22D3 (TSC22 domain family member 3)
- PATJ (PATJ crumbs cell polarity complex component)
- BMPR2 (bone morphogenetic protein receptor type 2)
- SLC7A7 (solute carrier family 7 member 7)
- CTNND1 (catenin delta 1)

Gene set: PMC8136131-12950 2021 284 MOESM1 ESM.xls-vs IPF-36 Common Elements In Esomeprazole-DN And IPF-DN
Study: PMC8136131
